GO0031105 septin complex
Mus musculus, miEAA, miRWalk GO mature

microRNAs (11):
- mmu-miR-124-3p
- mmu-miR-136-5p
- mmu-miR-149-5p
- mmu-miR-15a-5p
- mmu-miR-181a-5p
- mmu-miR-223-3p
- mmu-miR-26a-5p
- mmu-miR-301b-3p
- mmu-miR-340-5p
- mmu-miR-541-5p
- mmu-miR-7b-5p
